Organism: Mus musculus
Source: Gene Ontology annotations
Aspect: biological process
Evidence codes: IBA biological aspect of ancestor; IDA direct assay; IEA electronic annotation; IMP mutant phenotype; ISO sequence orthology; ISS sequence or structural similarity

Genes annotated directly (15):
- Btrc (beta-transducin repeat containing protein): acts upstream of or within, IDA PMID:19103752 | involved in, IBA
- Dlgap1 (DLG associated protein 1): involved in, ISO
- Dnaaf4 (dynein axonemal assembly factor 4): involved in, ISS; IEA; ISO
- Epm2a (epilepsy, progressive myoclonic epilepsy, type 2 gene alpha): acts upstream of or within, IMP PMID:27107699
- Nfe2l1 (nuclear factor, erythroid derived 2,-like 1): acts upstream of or within, IMP PMID:27920251; IMP PMID:29400713
- Nudt15 (nudix hydrolase 15): involved in, ISS; IEA; ISO
- Pithd1 (PITH (C-terminal proteasome-interacting domain of thioredoxin-like) domain containing 1): acts upstream of or within, IMP (occurs in spermatid) PMID:31915251; IMP (occurs in testis) PMID:31915251
- Pkd1 (polycystin 1, transient receptor potential channel interacting): acts upstream of or within, IMP PMID:23001567; ISO | involved in, IEA
- Psme1 (proteasome (prosome, macropain) activator subunit 1 (PA28 alpha)): involved in, IBA; IEA; ISO
- Psme2 (proteasome (prosome, macropain) activator subunit 2 (PA28 beta)): involved in, IBA; ISO
- Psme3 (proteaseome (prosome, macropain) activator subunit 3 (PA28 gamma, Ki)): involved in, IBA; IEA; ISO
- Rhbdf1 (rhomboid 5 homolog 1): involved in, ISS; IEA; ISO
- Tmf1 (TATA element modulatory factor 1): involved in, IDA PMID:16792503
- Ubb (ubiquitin B): acts upstream of or within, ISO PMID:17571083
- Uchl5 (ubiquitin carboxyl-terminal esterase L5): involved in, ISO

Genes annotated directly: involved in, IEA; ISO (19):
Apoe, Gpx1, Prkaca, Psma1, Psma2, Psma3, Psma4, Psma5, Psma6, Psma7, Psmb1, Psmb2, Psmb3, Psmb4, Psmb5, Psmb6, Psmb7, Psmd14, Usp14

Further genes annotated to more specific terms (183):
Sirt6, Ubxn1, Gipc1, Smarcc1, Rpl11, Klhl40, Cbfa2t3, Il33, Hsp90ab1, Ubqln4, Trf, Prkn, Gsk3a, Bcap31, Shh, Tmx1, Vcp, Araf, Trim39, Caml, Neurl3, Wnt10b, Gba1, Psme3ip1, Rack1,
Dvl1, Trem2, Dab2, Tlk2, Zfp418, Sco1, Rybp, Gabarap, Ufl1, Tmem67, Nop53, Ccar2, Cbx4, Zfand2a, Fbxw8, Det1, Socs5, Stk33, Trib2, Hfe, Svip, Ecscr, Dnajb2, Ppef1, Set,
Fbxo32, Herpud1, N4bp1, Oaz1, Nub1, Sumo2, Gsk3b, Usp19, Rbx1, Csnk1a1, Lamp3, Prkcg, Kat2a, Fhit, Mapk9, Phf20l1, Clec16a, Psen1, Map1a, Akt1, Fbxw7, Glmn, Cop1, Gabarapl2, Hamp,
Atg7, Ubqln2, Zyg11b, Bag6, Rnf40, Fbxo22, Mtm1, Cav1, Sik2, Fmr1, Marchf7, Sgta, Lrrk2, Paqr3, Usp26, Ogt, Foxf2, Tmtc3, Ubxn2a, Usp5, Csnk1e, Bbs7, Mdm2, Trib3, Osbpl7,
Bag5, Hspbp1, Ttc36, Socs4, Ube2k, Cdc20, Usp9x, Pabir2, Rnft2, Sh3rf2, Kcne2, Pbk, Usp7, Xpo1, Usp13, Xbp1, Psmf1, Stub1, Styx, Clu, Plk1, Sirt1, Mapk3, Mapk8, Ddrgk1,
Hamp2, Hspa1a, Plk2, Dab2ip, Zer1, Nupr1, Csnk1d, Usp38, Rad23a, Sirt2, Usp25, Mtor, Gna12, Taf9, Senp1, Fbxo38, Prickle1, Aurka, Bag2, Atxn3, Rnf180, Ube2v2, Psmd10, Wac, Plk3,
Csnk2a2, Rad23b, Rchy1, Rnft1, Hspa1b, Commd1, Sumo1, Pabpn1l, Csnk2b, F8a, Fzr1, Axin2, Chfr, Ophn1, Ccdc6, Nkd2, Trib1, Ubqln1, Cdc20b, Alad, Desi1, Psen2, Aqp11, Axin1, Dda1,
Rnf185, Eif3h, Park7, Pabir1, Gclc, Tmem259, Pias1, Igf2bp2

GO term: regulation of proteasomal protein catabolic process
Any process that modulates the rate, frequency, or extent of the chemical reactions and pathways resulting in the breakdown of a protein or peptide by hydrolysis of its peptide bonds that is mediated by the proteasome.
Identifier: GO:0061136
Parent terms: is a regulation of protein catabolic process
Regulates: regulates proteasomal protein catabolic process
Child terms with annotated genes: regulation of proteasomal ubiquitin-dependent protein catabolic process (140); negative regulation of proteasomal protein catabolic process (68); positive regulation of proteasomal protein catabolic process (113); regulation of ERAD pathway (24)
